GO term: hyaluronoglucuronidase activity
Species: Danio rerio
Database: Gene Ontology annotations
Description: Catalysis of the random hydrolysis of 1,3-linkages between beta-D-glucuronate and N-acetyl-D-glucosamine residues in hyaluronate.
Identifier: GO:0033906
Parent terms: is a glucuronidase activity
Aspect: molecular function
Evidence codes: IBA biological aspect of ancestor

Genes annotated directly (2):
- hyal2b (hyaluronidase 2b): enables, IBA
- hyal2a (hyaluronidase 2a): enables, IBA
